Organism: Homo sapiens
Source: MSigDB 2026.2.Hs, Human Phenotype Ontology

Members (12):
- ITGB4 (integrin subunit beta 4)
- MID1 (midline 1)
- ITGA6 (integrin subunit alpha 6)
- BNC2 (basonuclin zinc finger protein 2)
- NSD1 (nuclear receptor binding SET domain protein 1)
- HNRNPH1 (heterogeneous nuclear ribonucleoprotein H1)
- PLEC (plectin)
- IGF2 (insulin like growth factor 2)
- CHRM3 (cholinergic receptor muscarinic 3)
- CHASERR (CHD2 adjacent suppressive regulatory RNA)
- SRCAP (Snf2 related CREBBP activator protein)
- APC2 (APC regulator of Wnt signaling pathway 2)

Gene set: HP_URETHROVESICAL_OCCLUSION
Urethrovesical occlusion. Blockage of the flow of urine from the bladder into the urethra. []
Exact source: HP:0034378
